GO term: angiotensin-activated signaling pathway
Species: Danio rerio
Database: Gene Ontology annotations
Description: A G protein-coupled receptor signaling pathway initiated by angiotensin II binding to its receptor on the surface of a target cell, and ending with the regulation of a downstream cellular process, e.g. transcription.
Identifier: GO:0038166
Synonyms: angiotensin II-mediated signaling pathway; angiotensin receptor signaling pathway
Parent terms: is a G protein-coupled receptor signaling pathway; part of cellular response to angiotensin
Child terms with annotated genes: phospholipase C-activating angiotensin-activated signaling pathway (2)
Aspect: biological process
Evidence codes: IEA electronic annotation

Genes annotated directly (3):
- agtr1a (angiotensin II receptor, type 1a): involved in, IEA
- agtr1b (angiotensin II receptor, type 1b): involved in, IEA
- agtrap (angiotensin II receptor associated protein): involved in, IEA
